Relations of Homo sapiens MS4A4A in curated interaction databases, through Pathway Commons

MS4A4A interacts with ACADSB (IntAct/BioGRID) [PMID 30833792]; AFG3L2 (IntAct/BioGRID) [PMID 30833792]; AGPAT2 (IntAct/BioGRID) [PMID 30833792]; ALDH3A2 (IntAct/BioGRID) [PMID 30833792]; ATP6V0E1 (IntAct/BioGRID) [PMID 32296183]; ATP6V1H (IntAct/BioGRID) [PMID 30833792]; CAND1 (IntAct/BioGRID) [PMID 30833792]; CHP1 (IntAct/BioGRID) [PMID 30833792]; CLDN19 (IntAct/BioGRID) [PMID 32296183]; CMTM7 (IntAct/BioGRID) [PMID 32296183]; CSE1L (IntAct/BioGRID) [PMID 30833792]; DNAAF5 (IntAct/BioGRID) [PMID 30833792]; ECPAS (IntAct/BioGRID) [PMID 30833792]; EIF2B4 (IntAct/BioGRID) [PMID 30833792]; FLOT2 (IntAct/BioGRID) [PMID 30833792]; GCN1 (BioGRID) [PMID 30833792]; HIGD1A (IntAct/BioGRID) [PMID 30833792]; HSD17B12 (IntAct/BioGRID) [PMID 30833792]; ILVBL (IntAct/BioGRID) [PMID 30833792]; IRAK1 (IntAct/BioGRID) [PMID 30833792]; LPAR3 (IntAct/BioGRID) [PMID 32296183]; MAL (IntAct/BioGRID) [PMID 32296183]; MON2 (BioGRID) [PMID 30833792]; NRG1 (IntAct/BioGRID) [PMID 32296183]; NUP210 (IntAct/BioGRID) [PMID 30833792].
MS4A4A interacts with PHGDH (IntAct/BioGRID) [PMID 30833792]; PLP1 (IntAct/BioGRID) [PMID 32296183]; PRKDC (IntAct/BioGRID) [PMID 30833792]; RPRM (IntAct/BioGRID) [PMID 32296183]; RUSF1 (IntAct/BioGRID) [PMID 32296183]; SEC22A (IntAct/BioGRID) [PMID 32296183]; SERTM1 (IntAct/BioGRID) [PMID 32296183]; SLC25A11 (IntAct/BioGRID) [PMID 30833792]; TMEM14B (IntAct/BioGRID) [PMID 32296183]; TMUB2 (IntAct/BioGRID) [PMID 32296183]; TMX3 (IntAct/BioGRID) [PMID 30833792]; TRIP13 (IntAct/BioGRID) [PMID 30833792]; UPK1B (IntAct/BioGRID) [PMID 32296183]; XPO1 (IntAct/BioGRID) [PMID 30833792]; XPO5 (IntAct/BioGRID) [PMID 30833792]; XPOT (IntAct/BioGRID) [PMID 30833792].